# Clara cell:Undefined

Organism: Homo sapiens
Source: Enrichr library CellMarker Augmented 2021
Set type: marker genes of a cell type
Resource: http://biocc.hrbmu.edu.cn/CellMarker/

Genes (98):
- UBR4 (ubiquitin protein ligase E3 component n-recognin 4)
- ZNF337 (zinc finger protein 337)
- ANKFY1 (ankyrin repeat and FYVE domain containing 1)
- FCHSD2 (FCH and double SH3 domains 2)
- MGAT5 (alpha-1,6-mannosylglycoprotein 6-beta-N-acetylglucosaminyltransferase)
- MTMR4 (myotubularin related protein 4)
- WDR7 (WD repeat domain 7)
- SIK3 (SIK family kinase 3)
- KIDINS220 (kinase D interacting substrate 220)
- FAM168A (family with sequence similarity 168 member A)
- RALGAPB (Ral GTPase activating protein non-catalytic subunit beta)
- ZZEF1 (zinc finger ZZ-type and EF-hand domain containing 1)
- MYO5A (myosin VA)
- CD99L2 (CD99 molecule like 2)
- SECISBP2L (SECIS binding protein 2 like)
- MAPK8IP3 (mitogen-activated protein kinase 8 interacting protein 3)
- NR2C2 (nuclear receptor subfamily 2 group C member 2)
- ATRN (attractin)
- PLEKHM3 (pleckstrin homology domain containing M3)
- TTBK2 (tau tubulin kinase 2)
- CLCN6 (Cl-/H+ antiporter 6)
- CICP14 (capicua transcriptional repressor pseudogene 14)
- FAM219A (family with sequence similarity 219 member A)
- GPATCH8 (G-patch domain containing 8)
- PIP4K2B (phosphatidylinositol-5-phosphate 4-kinase type 2 beta)
- ARHGEF7 (Rho guanine nucleotide exchange factor 7)
- UBAP1L (ubiquitin associated protein 1 like)
- TGOLN2 (trans-golgi network protein 2)
- LENG8 (leukocyte receptor cluster member 8)
- CDS2 (CDP-diacylglycerol synthase 2)
- CRAMP1 (cramped chromatin regulator 1)
- POGZ (pogo transposable element derived with ZNF domain)
- TMEM94 (transmembrane protein 94)
- TF (transferrin)
- NAPB (NSF attachment protein beta)
- ABR (ABR activator of RhoGEF and GTPase)
- HTT (huntingtin)
- ZKSCAN8 (zinc finger with KRAB and SCAN domains 8)
- SLC23A2 (solute carrier family 23 member 2)
- EP400 (E1A binding protein p400)
- MTMR7 (myotubularin related protein 7)
- NSF (N-ethylmaleimide sensitive factor, vesicle fusing ATPase)
- SIRPA (signal regulatory protein alpha)
- SCAMP5 (secretory carrier membrane protein 5)
- WNK1 (WNK lysine deficient protein kinase 1)
- MEGF8 (multiple EGF like domains 8)
- RGL1 (ral guanine nucleotide dissociation stimulator like 1)
- ZMIZ1 (zinc finger MIZ-type containing 1)
- PHF2 (PHD finger protein 2)
- SUGP2 (SURP and G-patch domain containing 2)
- CLASP2 (cytoplasmic linker associated protein 2)
- WDR91 (WD repeat domain 91)
- PTPRA (protein tyrosine phosphatase receptor type A)
- DOCK4 (dedicator of cytokinesis 4)
- ZNF318 (zinc finger protein 318)
- AP2A2 (adaptor related protein complex 2 subunit alpha 2)
- PRPF8 (pre-mRNA processing factor 8)
- PIKFYVE (phosphoinositide kinase, FYVE-type zinc finger containing)
- SGSM2 (small G protein signaling modulator 2)
- RAPGEF1 (Rap guanine nucleotide exchange factor 1)
- DLG4 (discs large MAGUK scaffold protein 4)
- SRRM2 (serine/arginine repetitive matrix 2)
- SYNJ1 (synaptojanin 1)
- RUFY3 (RUN and FYVE domain containing 3)
- CLSTN3 (calsyntenin 3)
- ZBTB18 (zinc finger and BTB domain containing 18)
- ADD1 (adducin 1)
- BSN (bassoon presynaptic cytomatrix protein)
- TMEM170B (transmembrane protein 170B)
- TRIM9 (tripartite motif containing 9)
- TMEM131 (transmembrane protein 131)
- SPTAN1 (spectrin alpha, non-erythrocytic 1)
- ANGEL1 (angel homolog 1)
- ATG2B (autophagy related 2B)
- ZNF275 (zinc finger protein 275)
- SPEN (spen family transcriptional repressor)
- NISCH (nischarin)
- PRRC2B (proline rich coiled-coil 2B)
- PI4KA (phosphatidylinositol 4-kinase alpha)
- DYNC1H1 (dynein cytoplasmic 1 heavy chain 1)
- RCBTB1 (RCC1 and BTB domain containing protein 1)
- CELF6 (CUGBP Elav-like family member 6)
- AKAP11 (A-kinase anchoring protein 11)
- FAM168B (family with sequence similarity 168 member B)
- SIK2 (salt inducible kinase 2)
- MECP2 (methyl-CpG binding protein 2)
- STK35 (serine/threonine kinase 35)
- DIP2B (DIP2 acetate--CoA ligase B (putative))
- SNX30 (sorting nexin family member 30)
- ZSWIM8 (zinc finger SWIM-type containing 8)
- SPAG9 (sperm associated antigen 9)
- VPS39 (VPS39 subunit of HOPS complex)
- KCTD7 (potassium channel tetramerization domain containing 7)
- GPR75 (G protein-coupled receptor 75)
- CLSTN1 (calsyntenin 1)
- IQSEC1 (IQ motif and Sec7 domain ArfGEF 1)
- GNB1 (G protein subunit beta 1)
- PAFAH1B1 (platelet activating factor acetylhydrolase 1b regulatory subunit 1)
